Structure: ABarappapapa
Species: Caenorhabditis elegans
Database: Alliance of Genome Resources curated wild-type expression
Description: embryonic cell
Identifier: WBbt:0006060
Parent terms: is a apoptotic cell; is a embryonic cell

Genes expressed here (2):
- elt-6 (Transcription factor elt-6): (Nematoda Life Stage, in situ reporter) PMID:11532911
- egl-18 (Putative transcription factor egl-18): (Nematoda Life Stage, in situ reporter) PMID:11532911
